Organism: Macaca mulatta
Source: Gene Ontology annotations
Aspect: biological process
Evidence codes: IEA electronic annotation

Genes annotated directly (3):
- AMELX (amelogenin X-linked): involved in, IEA
- TSPEAR (thrombospondin type laminin G domain and EAR repeats): involved in, IEA
- COL1A1 (collagen type I alpha 1 chain): involved in, IEA

Further genes annotated to more specific terms (4):
FAM20A, ANKH, AMELY, FAM20C

GO term: tooth mineralization
The process in which calcium salts are deposited into calcareous tooth structures such as dental enamel, dentin and cementum.
Identifier: GO:0034505
Synonyms: tooth calcification
Parent terms: is a biomineral tissue development; is a animal gross anatomical part developmental process; part of odontogenesis
Child terms with annotated genes: enamel mineralization (4); cementum mineralization (1)
